# NUCKS1

Organism: Homo sapiens
Source: miEAA, miRTarBase mature

microRNAs (105):
- hsa-miR-5591-5p
- hsa-miR-4427
- hsa-miR-383-3p
- hsa-miR-6516-3p
- hsa-miR-8078
- hsa-miR-505-5p
- hsa-miR-503-5p
- hsa-miR-16-2-3p
- hsa-miR-3146
- hsa-miR-7978
- hsa-miR-3192-3p
- hsa-miR-370-3p
- hsa-miR-16-5p
- hsa-miR-589-3p
- hsa-miR-4300
- hsa-miR-367-3p
- hsa-miR-6816-3p
- hsa-let-7b-5p
- hsa-miR-675-3p
- hsa-miR-219b-5p
- hsa-miR-505-3p
- hsa-miR-32-5p
- hsa-miR-4678
- hsa-miR-4662b
- hsa-miR-4456
- hsa-miR-193b-3p
- hsa-miR-4803
- hsa-miR-3151-3p
- hsa-miR-219a-2-3p
- hsa-miR-103a-3p
- hsa-miR-4299
- hsa-miR-3149
- hsa-miR-4538
- hsa-miR-6893-3p
- hsa-miR-6871-5p
- hsa-miR-93-3p
- hsa-miR-195-5p
- hsa-miR-6081
- hsa-miR-920
- hsa-miR-497-5p
- hsa-miR-877-3p
- hsa-miR-365b-3p
- hsa-miR-4696
- hsa-miR-877-5p
- hsa-miR-548u
- hsa-miR-4426
- hsa-miR-136-5p
- hsa-miR-548ag
- hsa-miR-8080
- hsa-miR-155-5p
- hsa-miR-34a-5p
- hsa-miR-5681b
- hsa-miR-363-3p
- hsa-miR-548ai
- hsa-miR-548ba
- hsa-miR-17-5p
- hsa-miR-548q
- hsa-miR-7161-5p
- hsa-miR-297
- hsa-miR-4310
- hsa-miR-4477b
- hsa-miR-15b-5p
- hsa-miR-219b-3p
- hsa-miR-26a-5p
- hsa-miR-25-3p
- hsa-miR-1208
- hsa-miR-3065-3p
- hsa-miR-4274
- hsa-miR-7157-5p
- hsa-miR-4680-3p
- hsa-miR-4647
- hsa-miR-654-3p
- hsa-miR-149-5p
- hsa-miR-548l
- hsa-miR-6827-5p
- hsa-miR-4453
- hsa-miR-424-5p
- hsa-miR-2276-5p
- hsa-miR-302c-5p
- hsa-miR-92b-3p
- hsa-miR-6764-3p
- hsa-miR-301a-3p
- hsa-miR-6824-3p
- hsa-miR-3074-5p
- hsa-miR-484
- hsa-miR-215-5p
- hsa-miR-570-5p
- hsa-miR-6834-3p
- hsa-miR-6838-5p
- hsa-miR-96-3p
- hsa-miR-15a-5p
- hsa-miR-365a-3p
- hsa-miR-548c-3p
- hsa-miR-767-3p
- hsa-miR-192-5p
- hsa-miR-6090
- hsa-miR-6726-5p
- hsa-miR-4759
- hsa-miR-3143
- hsa-miR-92a-3p
- hsa-miR-4499
- hsa-miR-4668-3p
- hsa-miR-26b-5p
- hsa-miR-3934-3p
- hsa-miR-107
